Organism: Homo sapiens
Source: Harmonizome dataset DisGeNET Gene-Phenotype Associations
Set type: phenotype
Association: gene-phenotype associations curated from genetic association studies
Measurement: genetic association by data aggregation from genome-wide association and other genetic association studies

Genes (18):
PPP2R1A, PKP2, CACNA1C, RYR2, SCN1B, LMNA, KCNQ1, TRAF7, SCN3B, DTNA, CAPN3, DSP, TANGO2, MRE11, MYH7, KCNH2, SCN5A, ANK2

Set: Electrocardiogram Change
Link: https://www.disgenet.org/browser/0/1/0/C0855329
